GO term: positive regulation of locomotion
Species: Xenopus laevis
Database: Gene Ontology annotations
Description: Any process that activates or increases the frequency, rate or extent of locomotion of a cell or organism.
Identifier: GO:0040017
Synonyms: up regulation of locomotion; up-regulation of locomotion; upregulation of locomotion
Parent terms: is a regulation of locomotion; is a positive regulation of biological process
Regulates: positively regulates locomotion
Child terms with annotated genes: positive regulation of chemotaxis (2); positive regulation of cell motility (19)
Aspect: biological process
Evidence codes: IEA electronic annotation; ISS sequence or structural similarity

Genes annotated directly (3):
- bmpr2.S (bone morphogenetic protein receptor type II S homeolog): acts upstream of or within, IEA
- popdc1.L (popeye domain cAMP effector 1 L homeolog): acts upstream of or within, ISS
- popdc1.S (popeye domain cAMP effector 1 S homeolog): acts upstream of or within, ISS

Further genes annotated to more specific terms (20):
abl1.S cbll1.S ccr2.L cfap20.S elp6.L ets1.L ets1.S fgf1.L fgf2.L il16.L itgb3.L pik3cg.S plaa.S ptk2b.S srpx2.L trim32.L vegfc.L vegfc.S znf703.L znf703.S
